# DNA replication

Organism: Homo sapiens
Source: Harmonizome dataset GO Biological Process Annotations 2023
Set type: biological process
Association: gene-biological process associations from curated gene annotations
Measurement: association by literature curation

The cellular metabolic process in which a cell duplicates one or more molecules of DNA. DNA replication begins when specific sequences, known as origins of replication, are recognized and bound by initiation proteins, and ends when the original DNA molecule has been completely duplicated and the copies topologically separated. The unit of replication usually corresponds to the genome of the cell, an organelle, or a virus. The template for replication can either be an existing DNA molecule or RNA. (Gene Ontology, GO_0006260)

Genes (74):
- ATR (ATR checkpoint kinase)
- BAZ1A (bromodomain adjacent to zinc finger domain 1A)
- BLM (BLM RecQ like helicase)
- CDK1 (cyclin dependent kinase 1)
- CDK2 (cyclin dependent kinase 2)
- CDK2AP1 (cyclin dependent kinase 2 associated protein 1)
- CHEK1 (checkpoint kinase 1)
- CHRAC1 (chromatin accessibility complex subunit 1)
- DNA2 (DNA replication helicase/nuclease 2)
- DONSON (DNA replication fork stabilization factor DONSON)
- DUT (deoxyuridine triphosphatase)
- FAM111A (FAM111 trypsin like peptidase A)
- FAM111B (FAM111 trypsin like peptidase B)
- FEN1 (flap structure-specific endonuclease 1)
- FYRD1 (FYRN and FYRC domains INO80 complex interactor 1)
- GRWD1 (glutamate rich WD repeat containing 1)
- HELB (DNA helicase B)
- KIN (Kin17 DNA and RNA binding protein)
- MCM2 (minichromosome maintenance complex component 2)
- MCM4 (minichromosome maintenance complex component 4)
- MCM5 (minichromosome maintenance complex component 5)
- MCM6 (minichromosome maintenance complex component 6)
- MCM7 (minichromosome maintenance complex component 7)
- MCM8 (minichromosome maintenance 8 homologous recombination repair factor)
- MCM9 (minichromosome maintenance 9 homologous recombination repair factor)
- MCMBP (minichromosome maintenance complex binding protein)
- NAP1L1 (nucleosome assembly protein 1 like 1)
- NT5M (5',3'-nucleotidase, mitochondrial)
- ORC3 (origin recognition complex subunit 3)
- ORC5 (origin recognition complex subunit 5)
- PCLAF (PCNA clamp associated factor)
- PNKP (polynucleotide kinase 3'-phosphatase)
- POLA1 (DNA polymerase alpha 1, catalytic subunit)
- POLA2 (DNA polymerase alpha 2, accessory subunit)
- POLB (DNA polymerase beta)
- POLD1 (DNA polymerase delta 1, catalytic subunit)
- POLD2 (DNA polymerase delta 2, accessory subunit)
- POLD3 (DNA polymerase delta 3, accessory subunit)
- POLDIP2 (DNA polymerase delta interacting protein 2)
- POLE (DNA polymerase epsilon, catalytic subunit)
- POLE2 (DNA polymerase epsilon 2, accessory subunit)
- POLE3 (DNA polymerase epsilon 3, accessory subunit)
- POLE4 (DNA polymerase epsilon 4, accessory subunit)
- POLG (DNA polymerase gamma, catalytic subunit)
- POLG2 (DNA polymerase gamma 2, accessory subunit)
- POLL (DNA polymerase lambda)
- PTMS (parathymosin)
- RBMS1 (RNA binding motif single stranded interacting protein 1)
- RECQL4 (RecQ like helicase 4)
- RECQL5 (RecQ like helicase 5)
- REV1 (REV1 DNA directed polymerase)
- REV3L (REV3 like, DNA directed polymerase zeta catalytic subunit)
- RFC1 (replication factor C subunit 1)
- RFC2 (replication factor C subunit 2)
- RFC3 (replication factor C subunit 3)
- RFC4 (replication factor C subunit 4)
- RFC5 (replication factor C subunit 5)
- RNASEH1 (ribonuclease H1)
- RNASEH2A (ribonuclease H2 subunit A)
- RPA1 (replication protein A1)
- RPA2 (replication protein A2)
- RPA3 (replication protein A3)
- RPA4 (replication protein A4)
- SET (SET nuclear proto-oncogene)
- STON1 (stonin 1)
- TICRR (TOPBP1 interacting checkpoint and replication regulator)
- TOP1 (DNA topoisomerase I)
- TOP1MT (DNA topoisomerase I mitochondrial)
- TREX1 (three prime repair exonuclease 1)
- UPF1 (UPF1 RNA helicase and ATPase)
- WDHD1 (WD repeat and HMG-box DNA binding protein 1)
- WDR18 (WD repeat domain 18)
- WRN (WRN RecQ like helicase)
- WRNIP1 (WRN helicase interacting protein 1)

Link: http://amigo.geneontology.org/amigo/term/GO_0006260
